Organism: Homo sapiens
Source: KEA3, The Kinase Library library
Content: substrates predicted from peptide-array kinase motifs

Predicted substrates (704):
AAK1, ABL2, ACIN1, ADAR, ADD1, ADD2, ADD3, ADGRG1, AFAP1, AFF4, AHDC1, AKAP10, AKAP12, AKAP17A, AKIRIN2, ALKBH5, ANK2, ANKLE2, ANKRD13D, ANKRD17, ANKRD34A, ANKRD34B, ANLN, AP3D1, APBB1IP,
APC, APC2, API5, APIP, APOBR, AR, ARFGAP2, ARHGAP17, ARHGAP22, ARHGAP45, ARHGEF1, ARHGEF16, ARHGEF18, ARHGEF40, ARHGEF7, ARID3A, ASAP1, ASH1L, ASNSD1, ATAD2, ATF6, ATF7IP, ATG4C, ATP2B1, ATXN7L2,
BARX1, BBC3, BBX, BCAR1, BCAS3, BCL11B, BCL6, BCL9, BCLAF1, BCOR, BCR, BEGAIN, BEND5, BEST3, BICC1, BICD1, BIN1, BLTP1, BLTP3A, BMP2K, BRAF, BRAP, BRCA2, BRD10, BRD7,
BRME1, BRMS1L, BRSK1, BSDC1, BSN, BTBD7, BUD13, C2CD2L, C2CD3, C2CD5, CACNA1H, CALD1, CAMSAP2, CAMSAP3, CAP1, CAP2, CAPN3, CARD6, CASKIN1, CASS4, CAVIN3, CBX6, CBY1, CCDC137, CCDC138,
CCDC88C, CCDC97, CCT4, CCT8, CD300LF, CDAN1, CDC20, CDC42BPB, CDC6, CDCA5, CDK11A, CDK11B, CDKN1B, CDKN1C, CDKN2AIP, CDR2, CDYL, CEP162, CEP164, CEP170, CEP170B, CEP350, CHAMP1, CHD2, CHD7,
CIC, CIT, CLIP1, CLIP2, CNOT1, CNOT10, COIL, COL14A1, COL7A1, CREBZF, CRY2, CRYBG1, CRYBG3, CSDE1, CSNK2B, CTNNBL1, CTNND2, CTSC, CUL9, CXXC1, CYS1, DAB2, DAGLA, DAPL1, DBF4,
DCTN1, DDX24, DEAF1, DENND1A, DENND2A, DEPDC1, DLG5, DMWD, DMXL1, DNAJB1, DNAJC6, DNLZ, DNM1L, DNM3, DNMT1, DOCK4, DOP1B, DRD2, DRD4, DSN1, DST, DUSP8, E2F4, E2F7, E2F8,
EAF1, EDC3, EEF2, EGLN2, EHBP1, EHBP1L1, EHMT2, EI24, EIF4G1, ELK1, ELL2, EME1, EMILIN1, EP400, EPB41L1, EPN1, ERRFI1, ESCO2, EXOC4, FAM111A, FAM135A, FAM161B, FAM168B, FAM171A1, FAM178B,
FANCE, FBF1, FBXO28, FCHSD2, FGD1, FGD3, FKBP4, FLNA, FLNB, FLNC, FMNL1, FNDC3A, FOXL2, FOXM1, FOXO1, FOXO3, FPGS, FZR1, GAREM1, GAS2L1, GAS2L3, GAS7, GATA2, GATA3, GJA1,
GLYR1, GMPS, GPHN, GPRC5A, GSTA1, GSTA2, GSTA3, GTF3C2, GUCY1A1, H1-1, H1-10, H1-2, H1-3, H1-4, H1-5, HADHA, HAO2, HDLBP, HEBP2, HELB, HID1, HIPK1, HIVEP2, HJURP, HMCES,
HMGA2, HMGCS1, HMGXB4, HNF1A, HSF1, HTATSF1, HTT, HUWE1, IL16, ILF3, ILRUN, ING5, INO80B, INPP5D, INPP5F, INPPL1, IRAK1, IRAK2, IRS4, ITCH, ITSN2, JADE1, JAG1, JARID2, JUND,
KALRN, KAT6A, KAT6B, KAT7, KCNB1, KCNQ3, KCTD2, KCTD3, KDM1B, KDM2B, KIAA0319L, KIAA1217, KIAA1671, KIF18A, KIF1A, KIF1B, KIF1C, KIF24, KIF26A, KLF6, KMT2A, KMT2B, KMT5C, KNOP1, KRI1,
LARP1B, LARP4B, LBHD1, LENG8, LIG1, LIG3, LIMCH1, LIN54, LRCH3, MACF1, MACIR, MAGI3, MAP1A, MAP1B, MAP2, MAP3K6, MAP4, MAP4K3, MAP7D1, MAP7D2, MAP7D3, MAPK13, MAPK1IP1L, MAPK6, MARCKS,
MARCKSL1, MARVELD2, MBOAT7, MCTP1, MDM4, MECP2, MED1, MED12, MED9, MGA, MIOS, MKI67, MLC1, MNMIP1, MPHOSPH8, MRTFA, MRTFB, MSANTD2, MSH6, MSL1, MSL2, MSX2, MTA3, MTUS2, MTX1,
MYBBP1A, MYBL2, MYCN, MYH7, MYO15B, MYO9B, MYOCD, MYOM1, MYPN, MZT2B, NACA, NANS, NASP, NAV1, NAV3, NBEA, NCBP3, NCKAP5L, NCOA2, NCOA3, NCOR2, NDUFA12, NECAB2, NEFH, NEFM,
NEK1, NEK9, NFATC2IP, NFIC, NFRKB, NHSL1, NHSL3, NINL, NIPBL, NKX2-4, NKX2-5, NOC2L, NOP58, NOP9, NOS1, NPAT, NSD2, NUAK1, NUCKS1, NUCLEOLIN, NUFIP2, NUP160, NVL, OPHN1, OPLAH,
ORC2, OSBPL3, PACSIN3, PAK4, PALB2, PALM, PALMD, PANK1, PAPOLA, PARG, PARP14, PARP2, PAXX, PBXIP1, PCDH17, PCF11, PCLO, PDE4DIP, PDS5A, PDS5B, PDZD8, PEAK1, PELP1, PERM1, PHACTR3,
PHF20, PHF3, PHF8, PHIP, PI4KB, PIP5K1A, PKN3, PLAGL1, PLCH1, PLEC, PLEKHA4, PLEKHA7, PLEKHG3, PLEKHH1, PLEKHO2, PMF1-BGLAP, POC5, POGZ, POLH, POU2F1, PPP1R12A, PPP1R12B, PPP1R12C, PPP1R13B, PPP1R13L,
PPP1R3D, PPP4R3B, PPRC1, PRC1, PRDM2, PRKAG2, PRKAR2B, PROSER1, PROSER3, PRP4K, PRPF4, PRR11, PRR12, PRR14L, PRR36, PRRC2A, PRRC2B, PSRC1, PTHLH, PTPN1, PTPRR, PTTG1, PTTG2, PWWP2A, PYGO2,
R3HDM1, RAB11FIP4, RAB40C, RABGEF1, RAD54L, RAI14, RANBP2, RAPGEF1, RAPGEF2, RAPGEF5, RAPGEF6, RAPH1, RASA4, RASA4B, RASGRP1, RASIP1, RB1, RBBP6, RBL1, RBL2, RBM15, RBM27, RBMXL1, RBPJ, RECQL5,
RELL1, REPS2, REV1, REV3L, REXO1, RFC1, RGPD4, RGS3, RICTOR, RIF1, RIOK3, RNMT, RNPS1, RPAP1, RPL12, RPL14, RPRD2, RPS6KB1, RPS6KB2, RREB1, RRP15, RRP36, RSBN1, RSBN1L, RSF1,
RSL1D1, SBNO1, SCAF11, SCAP, SCARF2, SCLY, SCML2, SCRIB, SEC24C, SEC61B, SEC62, SEMA4C, SETD5, SETDB1, SF3B1, SGPP1, SH3PXD2A, SHANK3, SIN3A, SIPA1L1, SIPA1L3, SIRT2, SIT1, SLAIN2, SLBP,
SLC12A7, SLC16A7, SLC25A20, SLC29A2, SLC41A1, SLC44A2, SLC45A4, SLC9A9, SLX4, SMAP1, SMARCA2, SMARCA4, SMARCA5, SMARCAL1, SMC4, SNAPC4, SNAPIN, SNX22, SORBS1, SOX18, SP2, SP4, SPAG9, SPECC1L, SPEG,
SPEN, SPRTN, SRCAP, SRCIN1, SREBF1, SRGAP3, SRRM1, SRRM2, SSH2, SSH3, STK10, STK11IP, STMN1, STMN2, STMN3, STRN4, STUB1, SUV39H1, SUV39H2, SYBU, SYDE2, SYNM, SYNPO, SZT2, TACC2,
TAF4, TANC2, TANK, TAOK2, TBC1D1, TBCEL, TBKBP1, TCOF1, TEPSIN, TERF2IP, TET3, TEX2, TFPT, THEMIS, THRAP3, TICRR, TIGD5, TK1, TMIGD2, TNRC18, TNS3, TOGARAM1, TOR4A, TP53BP1, TP53BP2,
TPD52L2, TPR, TRANK1, TRIM32, TRIP10, TRPS1, TSEN54, TTC28, TUT4, TUT7, UBA1, UBA6, UBE2E1, UBE2I, UBE2O, UBE2S, UBR4, UBXN7, UCKL1, UFD1, ULK1, URB1, USP1, USP14, USP24,
USP31, USP36, USP37, USP42, USP6NL, UVRAG, VASH1, VCPIP1, VGLL4, VRK3, WAPL, WASHC2A, WASHC2C, WDFY4, WDR44, WEE1, WIZ, WNK3, WTIP, XIRP2, XRCC1, YEATS2, ZBED4, ZBTB44, ZC3H13,
ZC3HC1, ZCCHC8, ZDHHC23, ZEB2, ZFAND3, ZFC3H1, ZFHX2, ZFHX3, ZFPL1, ZFPM1, ZMYM2, ZMYM3, ZMYND8, ZNF264, ZNF318, ZNF335, ZNF385A, ZNF385B, ZNF462, ZNF532, ZNF552, ZNF585A, ZNF608, ZNF622, ZNF814,
ZNF839, ZSWIM5, ZSWIM8, ZZZ3

Kinase: CDK3 (cyclin dependent kinase 3)
